microRNA set: positive regulation of extrinsic apoptotic signaling pathway (GO:2001238)
Species: Rattus norvegicus
Database: miEAA, GO Annotations indirect mature

microRNAs (3):
- rno-miR-130b-3p
- rno-miR-672-5p
- rno-miR-151-5p
